Organism: Mus musculus
Source: Mouse Genome Informatics, Mammalian Phenotype annotations of single-gene genotypes

Genes whose perturbation gives this phenotype (102):
- Ak7 (adenylate kinase 7): Ak7<Tg(tetO-Hmox1)67Sami>/Ak7<Tg(tetO-Hmox1)67Sami> PMID:18776131
- Arfgef1 (ARF guanine nucleotide exchange factor 1): Arfgef1<Gt(CSH465)Byg>/Arfgef1<Gt(CSH465)Byg> PMID:28414797
- Arhgap33 (Rho GTPase activating protein 33): Arhgap33<tm1.1Wbm>/Arhgap33<tm1.1Wbm> PMID:22810622
- Arhgap5 (Rho GTPase activating protein 5): Arhgap5<tm1Jset>/Arhgap5<tm1Jset> PMID:12015964
- Arid1b (AT-rich interaction domain 1B): Arid1b<em1Hzhu>/Arid1b<+> PMID:28695822
- Arl6 (ADP-ribosylation factor-like 6): Arl6<tm2Vcs>/Arl6<tm2Vcs> PMID:22139371
- Asns (asparagine synthetase): Asns<tm1a(EUCOMM)Wtsi>/Asns<tm1a(EUCOMM)Wtsi> PMID:24139043
- Aspm (abnormal spindle microtubule assembly): Aspm<tm1.2Kxi>/Aspm<tm1.2Kxi> PMID:24220505; Aspm<tm1(cre)Mrc>/Aspm<tm1(cre)Mrc> PMID:26581405
- Atxn2l (ataxin 2-like): Atxn2l<em1Aub>/Atxn2l<em1Aub> PMID:32698485
- B4galt2 (UDP-Gal:betaGlcNAc beta 1,4- galactosyltransferase, polypeptide 2): B4galt2<tm1Masn>/B4galt2<tm1Masn> PMID:19265195
- Bbs1 (Bardet-Biedl syndrome 1): Bbs1<tm1Vcs>/Bbs1<tm1Vcs> PMID:18032602
- Bbs2 (Bardet-Biedl syndrome 2): Bbs2<tm1Vcs>/Bbs2<tm1Vcs> PMID:18032602
- Bbs4 (Bardet-Biedl syndrome 4): Bbs4<tm1Vcs>/Bbs4<tm1Vcs> PMID:18032602
- Bbs7 (Bardet-Biedl syndrome 7): Bbs7<tm1Vcs>/Bbs7<tm1Vcs> PMID:23572516
- Bicd2 (BICD cargo adaptor 2): Bicd2<tm1.1Hgrd>/Bicd2<tm1.1Hgrd> PMID:24614806
- Bloc1s2 (biogenesis of lysosomal organelles complex-1, subunit 2): Bloc1s2<tm1Wli>/Bloc1s2<tm1Wli> PMID:27719760
- Braf (B-Raf proto-oncogene, serine/threonine kinase): Braf<tm1(ARAF)Urr>/Braf<tm1(ARAF)Urr> PMID:16980614
- Ccno (cyclin O): Ccno<tm1b(EUCOMM)Wtsi>/Ccno<tm1b(EUCOMM)Wtsi> PMID:25712475
- Cdk5rap2 (CDK5 regulatory subunit associated protein 2): Cdk5rap2<an>/Cdk5rap2<an> PMID:20460369
- Cdon (cell adhesion associated, oncogene regulated): Cdon<tm1Rsk>/Cdon<tm1Rsk> PMID:16648472; Cdon<tm2Rsk>/Cdon<tm2Rsk> PMID:16648472
- Cep55 (centrosomal protein 55): Cep55<tm1a(EUCOMM)Hmgu>/Cep55<tm1a(EUCOMM)Hmgu> PMID:32269212; Cep55<em1.1Hyli>/Cep55<em1.1Hyli> PMID:33475699
- Cep63 (centrosomal protein 63): Cep63<Gt(EUCE0251h11)Hmgu>/Cep63<Gt(EUCE0251h11)Hmgu> PMID:26158450
- Chmp1a (charged multivesicular body protein 1A): Chmp1a<Gt(XC472)Byg>/Chmp1a<Gt(XC472)Byg> PMID:30044992
- Clp1 (CLP1, cleavage and polyadenylation factor I subunit): Clp1<tm1.1Pngr>/Clp1<tm1.1Pngr> PMID:24766809
- Csmd3 (CUB and Sushi multiple domains 3): Csmd3<em1Yawa>/Csmd3<em1Yawa> PMID:35245678
- Cul3 (cullin 3): Cul3<em1Limi>/Cul3<+> PMID:33727673
- Disc1 (disrupted in schizophrenia 1): Disc1<Rgsc1393>/Disc1<Rgsc1393> PMID:17481393; Disc1<Rgsc1393>/Disc1<+> PMID:17481393; Disc1<Rgsc1390>/Disc1<Rgsc1390> PMID:17481393; 1 more
- Dmrta2 (doublesex and mab-3 related transcription factor like family A2): Dmrta2<tm1Ejbd>/Dmrta2<tm1Ejbd> PMID:22923088
- Dnaaf2 (dynein, axonemal assembly factor 2): Dnaaf2<tm1.1Mkis>/Dnaaf2<tm1.1Mkis> PMID:23525783
- Dnah5 (dynein, axonemal, heavy chain 5): Dnah5<Tg1Htz>/Dnah5<Tg1Htz> PMID:11912187
- Dscam (DS cell adhesion molecule): Dscam<del17>/Dscam<del17> PMID:21904980
- Dync1h1 (dynein cytoplasmic 1 heavy chain 1): Dync1h1<tm1.1Ics>/Dync1h1<+> PMID:36933672
- Eef1d (eukaryotic translation elongation factor 1 delta): Eef1d<tm1.2Mkma>/Eef1d<tm1.2Mkma> PMID:30333725
- Egfr (epidermal growth factor receptor): Egfr<tm1Mag>/Egfr<tm1Mag> PMID:7618084
- Elp2 (elongator acetyltransferase complex subunit 2): Elp2<em2Bjw>/Elp2<em2Bjw> PMID:33976153
- Eml1 (echinoderm microtubule associated protein like 1): Eml1<tm1.2Ics>/Eml1<tm1.2Ics> PMID:31173351
- Fgf2 (fibroblast growth factor 2): Fgf2<tm1Zllr>/Fgf2<tm1Zllr> PMID:9687490
- Foxg1 (forkhead box G1): Foxg1<tm1(cre)Skm>/Foxg1<+> PMID:17640820
- Frs2 (fibroblast growth factor receptor substrate 2): Frs2<tm1Schl>/Frs2<tm1Schl> PMID:16239343
- Fzd3 (frizzled class receptor 3): Fzd3<tm1Nat>/Fzd3<tm1Nat> PMID:12351730
- Gatad2b (GATA zinc finger domain containing 2B): Gatad2b<tm1a(EUCOMM)Hmgu>/Gatad2b<tm1a(EUCOMM)Hmgu> PMID:38238293; Gatad2b<tm1a(EUCOMM)Hmgu>/Gatad2b<+> PMID:38238293
- Gli3 (GLI-Kruppel family member GLI3): Gli3<Pdn>/Gli3<Pdn> PMID:9232833
- Gnb1 (guanine nucleotide binding protein (G protein), beta 1): Gnb1<Gt(prvSStrap)4B8Yiw>/Gnb1<Gt(prvSStrap)4B8Yiw> PMID:20186915
- Hap1 (huntingtin-associated protein 1): Hap1<tm1Hay>/Hap1<tm1Hay> PMID:11971876
- Hcfc1 (host cell factor C1): Hcfc1<em1Poche>/Y PMID:35013307
- Hivep2 (human immunodeficiency virus type I enhancer binding protein 2): Hivep2<tm1Sis>/Hivep2<tm1Sis> PMID:23389689
- Hnrnpa3 (heterogeneous nuclear ribonucleoprotein A3): Hnrnpa3<em1Ionsz>/Hnrnpa3<em1Ionsz> PMID:32321712
- hy1 (hydrocephalus 1): hy1/hy1
- Hydin (HYDIN, axonemal central pair apparatus protein): Hydin<hy3>/Hydin<hy3> PMID:4784576
- Jam3 (junction adhesion molecule 3): Jam3<tm1Rha>/Jam3<tm1Rha> PMID:23029139
- Katnb1 (katanin p80 (WD40-containing) subunit B 1): Katnb1<tm1a(EUCOMM)Hmgu>/Katnb1<tm1a(EUCOMM)Hmgu> PMID:25521379
- Kif14 (kinesin family member 14): Kif14<lag>/Kif14<lag> PMID:23308235
- Kif20b (kinesin family member 20B): Kif20b<magoo>/Kif20b<magoo> PMID:24173802
- L1cam (L1 cell adhesion molecule): L1cam<tm1(tTA)Msch>/Y PMID:11164829; L1cam<tm1Mtei>/Y PMID:11164829
- Lamc1 (laminin, gamma 1): Lamc1<tm1Umr>/Lamc1<tm1Umr> PMID:16873583
- Lig4 (ligase IV, DNA, ATP-dependent): Lig4<tm1Fwa>/Lig4<tm1Fwa> PMID:10716994
- Lncpnky (lncRNA Pou3f2 adjacent neural key regulator): Gm30731<tm1.2Dalm>/Gm30731<tm1.2Dalm> PMID:31112699
- Lrrtm1 (leucine rich repeat transmembrane neuronal 1): Lrrtm1<tm1.1Jaru>/Lrrtm1<tm1.1Jaru> PMID:21818371
- Magoh (mago homolog, exon junction complex core component): Magoh<Mos2>/Magoh<+> PMID:24771530; Magoh<tm1d(KOMP)Dlsi>/Magoh<+> PMID:24771530
- Manf (mesencephalic astrocyte-derived neurotrophic factor): Manf<tm1a(KOMP)Wtsi>/Manf<tm1a(KOMP)Wtsi> PMID:29082311
- Marcksl1 (MARCKS-like 1): Marcksl1<tm1Stl>/Marcksl1<tm1Stl> PMID:8700893
- Mast1 (microtubule associated serine/threonine kinase 1): Mast1<em1Dak>/Mast1<+> PMID:30449657
- Mcph1 (microcephaly, primary autosomal recessive 1): Mcph1<tm1.1Zqw>/Mcph1<tm1.1Zqw> PMID:21947081
- Minpp1 (multiple inositol polyphosphate histidine phosphatase 1): Minpp1<em1Vca>/Minpp1<em1Vca> PMID:33257696
- Mkks (McKusick-Kaufman syndrome): Mkks<tm1Vcs>/Mkks<tm1Vcs> PMID:18032602
- Nrdc (nardilysin convertase): Nrdc<tm1Eiin>/Nrdc<tm1Eiin> PMID:19935654
- Odad3 (outer dynein arm docking complex subunit 3): Odad3<tm1b(EUCOMM)Hmgu>/Odad3<tm1b(EUCOMM)Hmgu> PMID:31383820
- Ophn1 (oligophrenin 1): Ophn1<tm1Bill>/Y PMID:17728457
- Pax6 (paired box 6): Pax6<Sey>/Pax6<Sey> PMID:16979618
- Pcdh9 (protocadherin 9): Pcdh9<tm1Mjhk>/Pcdh9<tm1Mjhk> PMID:25802080; Pcdh9<tm1Mjhk>/Pcdh9<+> PMID:25802080
- Pcnt (pericentrin (kendrin)): Pcnt<Gt(RRU388)Byg>/Pcnt<Gt(RRU388)Byg> PMID:25220058
- Pdcd6ip (programmed cell death 6 interacting protein): Pdcd6ip<tm1.2Adz>/Pdcd6ip<tm1.2Adz> PMID:27336173
- Pex13 (peroxisomal biogenesis factor 13): Pex13<tm1.1Crne>/Pex13<tm1.1Crne> PMID:12897163
- Phf21b (PHD finger protein 21B): Phf21b<em1Mlwg>/Phf21b<em1Mlwg> PMID:35866480
- Polb (polymerase (DNA directed), beta): Polb<tm1Koy>/Polb<tm1Koy> PMID:10716939
- Pomgnt1 (protein O-linked mannose beta 1,2-N-acetylglucosaminyltransferase): Pomgnt1<Gt(OST179231)Lex>/Pomgnt1<Gt(OST179231)Lex> PMID:16458488
- Ppil1 (peptidylprolyl isomerase (cyclophilin)-like 1): Ppil1<em3Jgg>/Ppil1<em3Jgg> PMID:33220177; Ppil1<em4Jgg>/Ppil1<em4Jgg> PMID:33220177
- Ppt1 (palmitoyl-protein thioesterase 1): Ppt1<tm1Hof>/Ppt1<tm1Hof> PMID:22031903
- Pqbp1 (polyglutamine binding protein 1): Pqbp1<em1Jhhan>/Pqbp1<em1Jhhan> PMID:39037895; Pqbp1<em1Jhhan>/Y PMID:39037895
- Prrt2 (proline-rich transmembrane protein 2): Prrt2<tm1a(KOMP)Wtsi>/Prrt2<tm1a(KOMP)Wtsi> PMID:28007585
- Psph (phosphoserine phosphatase): Psph<tm1a(EUCOMM)Hmgu>/Psph<tm1a(EUCOMM)Hmgu>
- Ranbp1 (RAN binding protein 1): Ranbp1<Gt(S17-6E1)1.1Sor>/Ranbp1<Gt(S17-6E1)1.1Sor> PMID:25452572
- Rps7 (ribosomal protein S7): Rps7<Mtu>/Rps7<+> PMID:23382688; Rps7<Zma>/Rps7<+> PMID:23382688
- Rsph9 (radial spoke head 9 homolog (Chlamydomonas)): Rsph9<em1Jwji>/Rsph9<em1Jwji> PMID:32709945
- Sema3a (sema domain, immunoglobulin domain (Ig), short basic domain, secreted, (semaphorin) 3A): Sema3a<tm1Mcf>/Sema3a<tm1Mcf> PMID:8849723
- Slc9a6 (solute carrier family 9 (sodium/hydrogen exchanger), member 6): Slc9a6<tm1Dgen>/Y PMID:29349289
- Slx4 (SLX4 structure-specific endonuclease subunit): Slx4<tm1a(EUCOMM)Wtsi>/Slx4<tm1a(EUCOMM)Wtsi> PMID:21240276
- Smarcb1 (SWI/SNF related BAF chromatin remodeling complex subunit B1): Smarcb1<em1Koke>/Smarcb1<em1Koke> PMID:37219662
- Sox11 (SRY (sex determining region Y)-box 11): Sox11<tm1.2Llei>/Sox11<tm1.2Llei> PMID:23483698
- Tcf4 (transcription factor 4): Tcf4<tm1a(EUCOMM)Wtsi>/Tcf4<+> PMID:29588831
- Thap11 (THAP domain containing 11): Thap11<em1Poche>/Thap11<em1Poche> PMID:35013307
- Tmem161b (transmembrane protein 161B): Tmem161b<em3Jgg>/Tmem161b<em3Jgg> PMID:36669109
- Trim71 (tripartite motif-containing 71): Trim71<em1Ktka>/Trim71<+> PMID:35379995
- Tubb2b (tubulin, beta 2B class IIB): Tubb2b<brdp>/Tubb2b<brdp> PMID:23727838
- Tubg1 (tubulin, gamma 1): Tubg1<tm2.1Ics>/Tubg1<+> PMID:31086189
- Vcp (valosin containing protein): Vcp<tm1.1Hiok>/Vcp<+> PMID:34130995
- Wasf1 (WASP family, member 1): Wasf1<Gt(VICTR37)1Kwak>/Wasf1<Gt(VICTR37)1Kwak> PMID:12716942
- Wdfy3 (WD repeat and FYVE domain containing 3): Wdfy3<disc>/Wdfy3<disc> PMID:25198012; Wdfy3<tm1a(KOMP)Mbp>/Wdfy3<tm1a(KOMP)Mbp> PMID:25198012
- Wdr62 (WD repeat domain 62): Wdr62<Gt(AF0003)Wtsi>/Wdr62<Gt(AF0003)Wtsi> PMID:24875059; Wdr62<tm3a(EUCOMM)Hmgu>/Wdr62<tm3a(EUCOMM)Hmgu> PMID:34059773
- Xrcc4 (X-ray repair complementing 4): Xrcc4<tm1Fwa>/Xrcc4<tm1Fwa> PMID:10716994
- Zic2 (zinc finger protein of the cerebellum 2): Zic2<tm1Jaru>/Zic2<+> PMID:22355535
- Zmynd10 (zinc finger, MYND domain containing 10): Zmynd10<tm1(KOMP)Wtsi>/Zmynd10<tm1(KOMP)Wtsi> PMID:29601588

Phenotype: thin cerebral cortex
decreased depth of the mantle covering the surface of the cerebral hemispheres
Identifier: MP:0006254
Parent terms: is a abnormal cerebral cortex morphology
